Relations of Homo sapiens TTC7B in curated interaction databases, through Pathway Commons

TTC7B interacts with BRD2 (BioGRID) [PMID 30554943]; C2orf50 (BioGRID) [PMID 33961781]; CD226 (BioGRID) [PMID 33961781]; CENPM (BioGRID) [PMID 33961781]; CFTR (IntAct) [PMID 36012204]; COG6 (IntAct/BioGRID) [PMID 32296183]; CTDSPL (IntAct/BioGRID) [PMID 27880917]; CUL3 (IntAct/BioGRID) [PMID 21145461]; DGCR2 (BioGRID) [PMID 33961781]; DSCAM (IntAct) [PMID 35914814]; HYCC1 (IntAct/BioGRID) [PMID 32296183]; HYCC2 (IntAct/BioGRID) [PMID 32296183]; KCNK3 (IntAct) [PMID 36012204]; PI4KA (BioGRID) [PMID 33961781, 35271311]; PLEKHA4 (BioGRID) [PMID 31091453]; POU3F1 (BioGRID) [PMID 33961781]; RAB3IL1 (IntAct/BioGRID) [PMID 32296183]; RGS20 (IntAct/BioGRID) [PMID 28514442, 33961781]; RHOB (BioGRID) [PMID 31871319]; RHOF (BioGRID) [PMID 31871319]; RHOH (BioGRID) [PMID 31871319]; RUSC1 (IntAct/BioGRID) [PMID 32296183]; TRIM67 (BioGRID) [PMID 36215168].
TTC7B is in a complex with GSPT2 (CORUM) [PMID 26571211]; HYCC1 (CORUM) [PMID 26571211]; PI4KA (CORUM) [PMID 26571211].